Gene set: MP_DECREASED_DIAMETER_OF_TIBIA
Species: Mus musculus
Database: MSigDB 2026.2.Mm, Mammalian Phenotype Ontology
Description: reduced width of the cross-sectional distance that extends from one lateral edge of the tibia, through its center and to the opposite lateral edge
Exact source: MP:0008156

Members (6):
- Cant1 (calcium activated nucleotidase 1)
- Egr2 (early growth response 2)
- Klf10 (Kruppel-like transcription factor 10)
- Lrp5 (low density lipoprotein receptor-related protein 5)
- P2rx7 (purinergic receptor P2X, ligand-gated ion channel, 7)
- Runx2 (runt related transcription factor 2)
